Organism: Homo sapiens
Source: Enrichr library GeDiPNet 2023
Set type: genes associated with a disease
Resource: http://gedipnet.bicnirrh.res.in/

Genes (11):
FBN1, RUNX2, AGA, CTSK, BMP2, PABPN1, IDUA, ZNF469, SMAD3, MAN2B1, TGFBR2

Set: Spondylolisthesis
